HP_RECURRENT_MYCOBACTERIAL_INFECTIONS
Homo sapiens, MSigDB 2026.2.Hs, Human Phenotype Ontology

Recurrent mycobacterial infections. Increased susceptibility to mycobacterial infections as manifested by recurrent episodes of mycobacterial infection. [https://orcid.org/0000-0002-0736-9199]

Exact source: HP:0011274

Members (66):
DAW1, IFNGR2, DNAI2, DRC1, NFKBIA, DNAH7, NME8, IKBKG, CFAP300, RSPH3, NEK10, DNAI1, GAS2L2, CCDC39, CYBB, HYDIN, CCDC40, DNAJB13, ODAD4, RPGR, CCNO, ZAP70, DNAAF11, BRWD1, DRC2,
DNAH11, DCLRE1C, MCIDAS, DNAL1, TTC12, IRF1, RSPH9, SPAG1, OFD1, CFAP74, IL12RB1, STAT1, DNAH5, IFNGR1, ZMYND10, CFAP221, DNAAF1, DNAH9, RSPH4A, TYK2, DNAAF6, ODAD1, LRRC56, ISG15, DNAH1,
RSPH1, DRC4, ODAD3, DNAAF4, STK36, DNAAF19, NME5, DNAAF2, DNAAF3, FOXJ1, SPEF2, CFAP298, ODAD2, GATA2, CLXN, DNAAF5
